Transcription factor: TMF1 (TATA element modulatory factor 1)
Species: Homo sapiens
Database: ChEA3 tissue library, pancreas
Content: genes co-expressed with the factor in samples of this tissue

Co-expressed genes (300):
SECISBP2L, CCDC186, RAB21, CPEB4, EVI5, SMC5, MCPH1, PCM1, CYLD, LARP1B, RASGEF1B, AFTPH, TOPORS, MAP3K2, SEC24D, RORA, STX12, CCDC149, GPRIN3, TAX1BP1, DNAJB14, BTBD8, STXBP5L, PHF3, BCLAF1,
JMJD1C, ZNF800, YTHDC1, DCAF10, TTC3, TMEM167B, ZNF292, VPS13C, SUCO, ACBD3, CREBRF, EPC1, JMY, RNF180, CENPC, EAF1, KDM4C, MIA3, POLK, APC, C9orf72, ATOSA, DOP1A, DYNC1I1, SGK3,
GPATCH2L, ZRANB1, TOGARAM1, PDZD8, ITSN2, RGPD6, PJA2, USP47, COG3, GPRASP1, USP16, UBXN10, RICTOR, ZNF24, RUFY3, SETBP1, CPEB3, UBR3, NR3C2, TSPYL2, RNF150, CAPN7, HIPK1, CERKL, ARFGEF3,
JAKMIP2, NEBL, HLF, BRAF, UGGT2, MAP9, USP38, ELF2, SETD2, KLHL24, TMEM200A, CEP85L, RGS22, BLTP1, FBXL5, HAPSTR1, MACO1, FRY, GOLGA4, RSBN1, TRIM33, SAR1B, LONRF2, ELL2, CLGN,
SGSM1, MSI2, PGGT1B, XRN1, MIA2, KMT2C, DNAJC3, ARMCX4, PHIP, CEP350, THUMPD3, ZC3H12C, MOAP1, FAM13C, ZNF398, HIPK3, UBE3A, ASH1L, ZNF197, ZNF136, KCND3, UBL3, SERINC1, IBTK, TRPM7,
GIGYF2, TAPT1, UBE2D3, HERC1, RAB33B, MID2, ENPP2, SNX13, NR1D2, WHAMM, ARHGEF12, KIF3A, PCDH17, RLF, EPM2AIP1, PNPLA8, MTMR3, KDM7A, ZNF570, SARAF, ARPP19, USP15, KCNAB1, TMX4, LZTFL1,
SENP6, CCSER2, SMAD4, RCAN3, KLHL11, ZBTB43, RETREG1, EPC2, LRP2BP, ARFGAP3, RFK, CIPC, ZNF148, CTD-2554C21.2, DYNLT3, CPE, FRS2, USP34, CHD2, ZFP28, METTL14, REV1, BRD10, ZNF451, PDE4D,
RP3-403A15.5, RNMT, C1GALT1, DENND4A, ZNF264, ZNF280D, FAM135A, UFL1, FMN2, ZNF441, ZFP37, RANBP6, ZNF439, PER2, ZNF555, RB1CC1, RAB39B, ZNF483, ZC3H6, PRR14L, BHMT2, EPB41L3, DPP8, GFPT1, PEG3,
CRY2, HOOK1, DDX24, ODR4, MEF2A, TRIM4, NCOA1, CH17-472G23.4, DYRK1A, PARP8, ZDBF2, GOLM2, AKAP6, SGMS2, SHPRH, NIM1K, ENPP4, UFM1, MAPK10, KIF21A, AFF4, TNKS, RORC, SAMD8, SOS2,
PATJ, VEZF1, FOXN3, MIGA1, CLOCK, KLHDC10, PAM, VWC2L, LIG4, RGPD8, FOXP1, PDS5B, ZDHHC21, FEM1B, ICA1L, HSPA13, TTBK2, PDE4DIP, LCOR, ZNF25, GNAQ, FAM135B, BLTP3B, TOX, MYCBP2,
ANKRD17, XPC, MSANTD4, PLEKHA1, SNRK, GPRASP2, MAP7, PTBP2, MAP1B, TRIM2, ANKRD42, PPP1R9A, FOXO1, ZBTB21, DMXL1, TBC1D15, NAP1L2, PCF11, PLEKHM3, SYT4, TENT5A, ATF6, LCORL, PLEKHF2, FNIP2,
KIAA0232, LHFPL4, NFX1, KCTD18, RP1-131F15.2, FAM171B, ARHGAP5, SNIP1, TMEM178B, ZYG11B, TAF7, NRIP1, KIF27, DNAL1, SPOPL, IL6R, AK7, AFF1, NIPBL, KAT6B, RUFY2, NLGN1, TBC1D30, COBLL1, FHIP2A
